GeneRIF Biological Term Annotations
Organism: Homo sapiens
Source: Harmonizome
Statements describing functions of genes distilled from biomedical publications

## sud
Genes: KCND3, MIR182, MIR183, MIR96, RYR2

## embolic
Genes: F2, MMP9, NPPB, PLAT, PRKAR1A

## uridylation
Genes: TUT4, TUT7

## suppurative
Genes: CXCL8, TLR2, TLR4, TLR5, TREM1

## s163
Genes: MDM2, RPS6KB1

## marriages
Genes: DRD2, GJB2

## erythematous
Genes: CCL2, FAS, GJB2, IRF5, TNFSF11, VDR

## p39
Genes: CDK5, CDK5R1, CDK5R2, MAPT

## chordoid
Genes: GFAP, MUC1

## isopeptide
Genes: BIRC2, ENDOG, OTUB1, TGM2, TGM3, UBE2D1

## sweating
Genes: CRLF1, HRH1

## cava
Genes: CD44, F5, MTHFR, NPPB, SERPINE1, SLC29A3

## paresis
partial loss of power of voluntary movement in a muscle through injury or disease of it or its nerve supply (Mammalian Phenotype Ontology, MP_0000754)
Genes: GDF15, MPZ, MYH1, SOD1, TRPV4

## t108
Genes: EGF, RAC1

## mesonephric
Genes: HNF1B, PAX2

## dss1
Genes: BRCA2, RAD51, SEM1, TP53, TREX2

## p53h1
Genes: PTMA, TP53

## psm
Genes: FOLH1, NPSA

## cannabidiol
An organic molecular entity that has formula C21H30O2. (Chemical Entities of Biological Interest Ontology, CHEBI_69478)
Genes: CYBA, NOX4, PPARG, PTGS2, UGT1A9, UGT2B7

## albescens
Genes: LRAT, RLBP1

## mucolipidosis
A lysosomal storage disease that is characterized by a deficiency of the enzyme alpha-N -acetyl neuraminidase (sialidase). (Human Disease Ontology, DOID_3343)
Genes: GNPTAB, GNPTG, MCOLN1, NAGPA

## p53p66shc
Genes: SHC1, TP53

## n24
Genes: LACRT, PIK3R3

## mirk1211
Genes: BACH1, DUSP1, IKBKE, MIR155

## ffat
Genes: CERT1, VAPA, VAPB

## dock180elmo1
Genes: DOCK1, ELMO1, RAC1

## pi1
Genes: GSTP1, NPSR1

## sec23asec24c
Genes: SEC23A, SEC24C

## encephalocele
A neural tube defect characterized by sac-like protrusions of the brain and the membranes that cover it through openings in the skull. (Human Phenotype Ontology, HP_0002084)
Genes: ALX3, ALX4, CSPP1, FOLH1, RMND5A, TGIF1

## p00047
Genes: CD40, GSK3B

